GO Biological Process Annotations 2023
Organism: Homo sapiens
Source: Harmonizome
curated annotations of genes with biological processes

## farnesyl diphosphate biosynthetic process
The chemical reactions and pathways resulting in the formation of farnesyl diphosphate. (Gene Ontology, GO_0045337)
Genes: FDPS, HMGCS1, HMGCS2

## bone trabecula formation
The process of creating a trabecula in the bone. A trabecula is a tissue element in the form of a small beam, strut or rod. (Gene Ontology, GO_0060346)
Genes: FBN2

## dGTP catabolic process
The chemical reactions and pathways resulting in the breakdown of dGTP, guanosine triphosphate. (Gene Ontology, GO_0006203)
Genes: NUDT15, SAMHD1

## regulation of phosphate transport
Any process that modulates the frequency, rate or extent of phosphate transport. Phosphate transport is the directed movement of phosphate into, out of or within a cell, or between cells, by means of some agent such as a transporter or pore. (Gene Ontology, GO_0010966)
Genes: CRY2, FGF23

## positive regulation of protein neddylation
Genes: DCUN1D1, DCUN1D2, DCUN1D3, DCUN1D4, DCUN1D5

## negative regulation of dendrite development
Any process that stops, prevents, or reduces the frequency, rate or extent of dendrite development. (Gene Ontology, GO_2000171)
Genes: BCL11A, DCC, KIAA0319, MGARP, ZNF296

## heparin biosynthetic process
The chemical reactions and pathways resulting in the formation of heparin, any member of a group of glycosaminoglycans of average Mr (6000-20000), consisting predominantly of alternating alpha-(1->4)-linked D-galactose and N-acetyl-D-glucosamine-6-sulfate residues. (Gene Ontology, GO_0030210)
Genes: ANGPT1, CSGALNACT1, GLCE, SLC10A7

## regulation of skeletal muscle fiber differentiation
Any process that modulates the frequency, rate or extent of skeletal muscle fiber differentiation. (Gene Ontology, GO_1902809)
Genes: RBM24

## ureter morphogenesis
The process in which the anatomical structures of the ureter are generated and organized. The ureter is a muscular tube that transports urine from the kidney to the urinary bladder. (Gene Ontology, GO_0072197)
Genes: BMP4, SOX8

## positive regulation of dopaminergic neuron differentiation
Genes: FGF20

## leucine import across plasma membrane
Genes: SLC3A2, SLC7A5, SLC7A8

## defense response to nematode
A response to protect an organism from a directly detected or perceived external threat from a nematode or nematodes, which results in restriction of damage to the organism attacked or prevention/recovery from the infection caused by the attack. (Gene Ontology, GO_0002215)
Genes: TNFSF4

## zeaxanthin catabolic process
Genes: BCO2

## positive regulation of antibody-dependent cellular cytotoxicity
Genes: HLA-E

## hair follicle maturation
A developmental process, independent of morphogenetic (shape) change, that is required for a hair follicle to attain its fully functional state. (Gene Ontology, GO_0048820)
Genes: NSUN2

## negative regulation of epidermis development
Any process that stops, prevents, or reduces the frequency, rate or extent of epidermis development. (Gene Ontology, GO_0045683)
Genes: DLL1, GDF3

## menaquinone biosynthetic process
The chemical reactions and pathways resulting in the formation of any of the menaquinones. Structurally, menaquinones consist of a methylated naphthoquinone ring structure and side chains composed of a variable number of unsaturated isoprenoid residues. Menaquinones that have vitamin K activity and are known as vitamin K2. (Gene Ontology, GO_0009234)
Genes: UBIAD1

## positive regulation of hypersensitivity
Any process that activates or increases the frequency, rate, or extent of hypersensitivity. (Gene Ontology, GO_0002885)
Genes: CCR7, ZP3

## asparagine catabolic process
The chemical reactions and pathways resulting in the breakdown of asparagine, 2-amino-3-carbamoylpropanoic acid. (Gene Ontology, GO_0006530)
Genes: ASRGL1

## apolipoprotein A-I-mediated signaling pathway
A series of molecular signals initiated by the binding of apolipoprotein A-I to a receptor on the surface of a cell, and ending with regulation of a downstream cellular process, e.g. transcription. (Gene Ontology, GO_0038027)
Genes: ABCA7, ITGAV, ITGB3, RHOA

## lactone metabolic process
Genes: GSTO1, GSTO2, SLC23A2, SLC2A1, SLC2A3

## cellular response to rapamycin
Genes: GOLPH3, LARP1

## positive regulation of saliva secretion
Any process that activates or increases the frequency, rate or extent of the regulated release of saliva. (Gene Ontology, GO_0046878)
Genes: AQP1, PPP3CA

## embryonic nail plate morphogenesis
The process, occurring in the embryo, by which the anatomical structures of a nail plate are generated and organized. The nail plate is the hard and translucent portion of the nail, composed of keratin, and serves to protect the tips of digits. (Gene Ontology, GO_0035880)
Genes: MSX1

## fibrous ring of heart morphogenesis
Genes: BMPR1A

## dolichol biosynthetic process
The chemical reactions and pathways resulting in the formation of dolichols, any 2,3-dihydropolyprenol derived from four or more linked isoprene units. (Gene Ontology, GO_0019408)
Genes: NUS1P3, SRD5A3

## sympathetic neuron projection guidance
The process in which the migration of a sympathetic neuron projection is directed to a specific target site in response to a combination of attractive and repulsive cues. (Gene Ontology, GO_0097491)
Genes: NELL1, NELL2, SEMA3A, SEMA3F

## positive regulation of protein K63-linked deubiquitination
Any process that activates or increases the frequency, rate or extent of protein K63-linked deubiquitination. (Gene Ontology, GO_1903006)
Genes: NOP53, VCP

## positive regulation of Wnt protein secretion
Genes: PTPN23, WLS

## cellular response to interleukin-17
Genes: IL17A, IL17F, IL17RA, TRAF3IP2

